microRNA set: internal protein amino acid acetylation
Species: Mus musculus
Database: miEAA, miRPathDB GO Biological process mature

microRNAs (2):
- mmu-miR-3086-3p
- mmu-miR-3078-5p
